GO term: primary miRNA processing
Species: Drosophila melanogaster
Database: Gene Ontology annotations
Description: A process involved in the conversion of a primary microRNA transcript into a pre-microRNA molecule.
Identifier: GO:0031053
Synonyms: pri-miRNA processing; primary microRNA processing; primary miRNA modification
Parent terms: is a miRNA processing
Aspect: biological process
Evidence codes: IBA biological aspect of ancestor; IDA direct assay; IEA electronic annotation; IMP mutant phenotype

Genes annotated directly (6):
- Ars2 (Arsenic resistance protein 2): involved in, IMP PMID:19632183; IBA
- Cbp20 (cap binding protein 20): involved in, IMP PMID:19632183; IEA
- Cbp80 (cap binding protein 80): involved in, IMP PMID:19632183; IEA
- drosha (drosha): involved in, IMP PMID:15589161; IMP PMID:21947201; IDA PMID:27508495; IBA
- pasha (partner of drosha): involved in, IMP PMID:15531879; IMP PMID:15589161; IMP PMID:19047376; IMP PMID:21947201; 3 more
- Pus10 (Pseudouridine synthase 10): involved in, IBA
